PMC5479833 F4
Homo sapiens, Enrichr library PFOCR Pathways 2023

Study: PMC5479833
Set type: genes read from a pathway figure of a published paper
Resource: https://pfocr.wikipathways.org/

Genes (20):
PDK1, JAK1, POP1, SGK1, OSM, TPH1, CDK8, SOX3, PLK3, NR1H3, AKT2, CDK1, SOD3, SIRT1, PLK2, AKT1, UBXN4, KEL, FBP1, GSK3B
